Set: kinesin complex
Species: Homo sapiens
Database: Harmonizome dataset COMPARTMENTS Curated Protein Localization Evidence Scores
Description: Any complex that includes a dimer of molecules from the kinesin superfamily, a group of related proteins that contain an extended region of predicted alpha-helical coiled coil in the main chain that likely produces dimerization. The native complexes of several kinesin family members have also been shown to contain additional peptides, often designated light chains as all of the noncatalytic subunits that are currently known are smaller than the chain that contains the motor unit. Kinesin complexes generally possess a force-generating enzymatic activity, or motor, which converts the free energy of the gamma phosphate bond of ATP into mechanical work. (Gene Ontology, GO_0005871)
Set type: cellular component
Association: protein-cellular component associations by integrating evidence from manual literature curation
Measurement: association by literature curation

Genes (51):
- KIF3A (kinesin family member 3A)
- KIFAP3 (kinesin associated protein 3)
- KIF15 (kinesin family member 15)
- KIF3B (kinesin family member 3B)
- KLC2 (kinesin light chain 2)
- KIF5C (kinesin family member 5C)
- KIF2A (kinesin family member 2A)
- CENPE (centromere protein E)
- KIF1C (kinesin family member 1C)
- KIF1B (kinesin family member 1B)
- KIF1A (kinesin family member 1A)
- KIF12 (kinesin family member 12)
- KIF11 (kinesin family member 11)
- KIF17 (kinesin family member 17)
- KIF2C (kinesin family member 2C)
- KIF2B (kinesin family member 2B)
- COA8 (cytochrome c oxidase assembly factor 8)
- KIF5B (kinesin family member 5B)
- KIF5A (kinesin family member 5A)
- KIF25 (kinesin family member 25)
- KIF20A (kinesin family member 20A)
- KIF22 (kinesin family member 22)
- KIF13A (kinesin family member 13A)
- KIF23 (kinesin family member 23)
- KIF27 (kinesin family member 27)
- KIF24 (kinesin family member 24)
- KIF14 (kinesin family member 14)
- KIF18B (kinesin family member 18B)
- KIFC2 (kinesin family member C2)
- KIFC3 (kinesin family member C3)
- KIFC1 (kinesin family member C1)
- KIF16B (kinesin family member 16B)
- KIF3C (kinesin family member 3C)
- KIF21A (kinesin family member 21A)
- KIF9 (kinesin family member 9)
- KIF6 (kinesin family member 6)
- KIF7 (kinesin family member 7)
- KIF21B (kinesin family member 21B)
- KIF18A (kinesin family member 18A)
- KIF26B (kinesin family member 26B)
- KIF26A (kinesin family member 26A)
- STARD9 (StAR related lipid transfer domain containing 9)
- KIF4A (kinesin family member 4A)
- KIF4B (kinesin family member 4B)
- GPR142 (G protein-coupled receptor 142)
- PAFAH1B1 (platelet activating factor acetylhydrolase 1b regulatory subunit 1)
- YWHAE (tyrosine 3-monooxygenase/tryptophan 5-monooxygenase activation protein epsilon)
- NDEL1 (nudE neurodevelopment protein 1 like 1)
- KLC4 (kinesin light chain 4)
- KLC3 (kinesin light chain 3)
- KIF13B (kinesin family member 13B)
